# negative regulation of bipolar cell growth

Organism: Candida dubliniensis CD36
Source: Gene Ontology annotations
Aspect: biological process
Evidence codes: IEA electronic annotation

Any process that stops, prevents, or reduces the frequency, rate or extent of bipolar cell growth, polarized growth from both ends of a cell.

Genes annotated directly (1):
- CD36_60210 (ubiquitin-conjugating protein): acts upstream of or within, IEA

Identifier: GO:0051517
Synonyms: down regulation of bipolar cell growth; down-regulation of bipolar cell growth; downregulation of bipolar cell growth
Parent terms: is a negative regulation of unidimensional cell growth; is a regulation of bipolar cell growth
Regulates: negatively regulates bipolar cell growth
